microRNA set: AC002075.4
Species: Homo sapiens
Database: miEAA, NPInter mature

microRNAs (2):
- hsa-miR-410-3p
- hsa-miR-149-3p
